KLF1 human tf ARCHS4 coexpression
Homo sapiens, Enrichr library ARCHS4 TFs Coexp

Set type: genes whose expression correlates most with the named gene across public RNA-seq samples
Resource: http://amp.pharm.mssm.edu/archs4

Genes (299):
RDH14, CD82, HERC3, SCAND1, C16orf86, SMIM10, FAM178B, GCAT, SLX1B, UFSP1, MIER2, XK, PIN1, CHIC2, CYC1, NFE2, EPB42, RP11-80H5.5, MAF1, RHCE, SIGIRR, PIM1, RBM17, SMIM1, BBLN,
RNH1, PHOSPHO2, TUFM, WDR18, KBTBD12, TXNRD2, GADD45A, DDX28, TBCB, DYNC2I2, NME4, PAOX, BLVRB, ERFE, ADI1, RCCD1, LYL1, SLC25A21, EIF2AK1, C19orf25, NT5C, FXN, SLC38A5, MPC2, DOK1,
BCKDK, SPTB, OR2W3, FAM117A, SHKBP1, STAT5A, TMC6, GBGT1, CLEC11A, AHSP, ICAM4, LMO2, C1QBP, ERMAP, REX1BD, HPS6, MPST, ATP23, HAGHL, RCL1, RHAG, SLC25A15, TFR2, TRAPPC5, RILP,
HBM, EGFL7, CR1L, GET4, CD320, PRSS21, TALDO1, GUSB, KCNH2, ZC3H6, MFSD2B, DMTN, INAFM1, RPP25, TTC36, FBXO7, FPGS, LRSAM1, HEMGN, ACOT4, SPSB3, BSG, UROS, EPOR, RBM42,
ZNF574, ATP5IF1, PKLR, BP-2171C21.4, TSPO, GYPC, CYREN, THOC6, B3GALT6, TP53RK, ABCB10, ITGA2B, TIMM29, HSPBP1, FAM216A, MRPS34, MRPL37, PSPC1, RPUSD2, HACD1, RER1, NUBP2, CTNNBL1, SRRD, PXMP2,
PRELID1, ALAD, RNF130, MRPS26, HBG1, DEGS2, RP11-420K14.2, SSNA1, FADD, TPGS2, MCM2, NUDT14, CDCA4, NIPSNAP2, PFN1, TMEM187, TMEM115, PSMG1, HBG2, SLC39A3, AC213203.1, RALY, UROD, SLC6A9, AC009237.8,
PRXL2B, DNAJC1, HMBS, NUDT4B, POC1A, NEURL1, MIMS2, IMP3, PDK3, MIF, COX5A, ANK1, ACOT2, PIGQ, ZNF593, GPAA1, THOP1, MMEL1, TMCC2, NUDT8, KEL, SPTA1, UBAC1, PRSS57, SLC25A6,
MED16, SLBP, UNG, THEM6, CBFA2T3, OIP5, GFI1B, FHDC1, FECH, MRPL23, HNRNPM, PIAS4, ZFP36L1, EIF4EBP1, HBB, COMTD1, NMNAT3, FAM3A, NATD1, RP11-62H7.2, HBD, NUDT4P2, OSBP2, HYAL3, STRADB,
MPV17L2, RP11-274B21.3, IDH2, GPX4, HPS1, N4BP2L1, RCE1, TESC, R3HDML, AMDHD2, E2F4, YIF1B, DNAJC9, CREG1, E2F2, CA1, GLRX2, POLD1, MYC, SRSF2, RAD23A, SLC25A42, PLA2G12A, MINPP1, GATA1,
CMAS, SHARPIN, ASB16, KB-226F1.4, PYCR3, RASSF7, TAL1, ACADS, TSPO2, HBBP1, NDUFB11, AC073850.6, DPEP3, TRIM10, TPSAB1, HSD17B8, DUT, TTLL12, POMC, THAP7, SDF2L1, KCNN4, CNRIP1, TONSL, SELENOH,
GSTT1, SLC25A39, THOC3, EPDR1, HBQ1, MED30, DDX54, JOSD2, ZNHIT2, EMID1, MAP1S, CYTL1, TANGO2, NOC4L, DOK3, ZNF764, EXOSC4, PI4K2B, MPP1, PNMT, GTF3A, PARP16, SLC43A1, MADCAM1, ALAS2,
PKIG, TSPAN17, SACK1D, NR1H2, SAFB, MRPL41, DUSP23, TMEM160, YPEL4, NCBP2AS2, NXT1, IFRD2, RANBP1, RAB3IL1, METTL26, RBM14, CAT, TRIM14, CPOX, MCRIP2, RPUSD3, GMPR, HAGH, GYPA
